Relations of Homo sapiens CTSK in curated interaction databases, through Pathway Commons

CTSK interacts with ARID4B (IntAct/BioGRID) [PMID 26186194, 28514442, 33961781]; ARK2N (IntAct/BioGRID) [PMID 26186194, 28514442, 33961781]; CGAS (BioGRID) [PMID 30471916]; CTSL (IntAct/BioGRID) [PMID 28514442, 33961781]; CTSV (IntAct/BioGRID) [PMID 26186194, 28514442, 33961781]; DDX39A (BioGRID) [PMID 32393512]; ERBIN (IntAct/BioGRID) [PMID 26186194, 28514442, 33961781]; FGFR3 (IntAct/BioGRID/HPRD) [PMID 16169070]; KNG1 (HPRD) [PMID 9276160]; LIG4 (BioGRID) [PMID 22990118]; POTEF (BioGRID) [PMID 33961781]; SERPINB13 (HPRD) [PMID 12504904]; SERPINB3 (BioGRID/HPRD) [PMID 9548757]; SPARC (HPRD) [PMID 8647860]; TINAGL1 (BioGRID) [PMID 33961781].